Organism: Homo sapiens
Source: Enrichr library huMAP
Set type: proteins that physically interact with the named protein or belong to its complex
Resource: http://proteincomplexes.org/

Genes (16):
ACTR6 BRD8 EP400 EPC1 EPC2 JAZF1 KAT5 MBTD1 MEAF6 MORF4L1 MORF4L2 SRCAP TRRAP VPS72 YEATS4 ZNHIT1

Gene list: DMAP1
